CLK2 human kinase ARCHS4 coexpression
Homo sapiens, Enrichr library ARCHS4 Kinases Coexp

Set type: genes whose expression correlates most with the named gene across public RNA-seq samples
Resource: http://amp.pharm.mssm.edu/archs4

Genes (299):
ABCA7, ACIN1, ADIPOR2, AHSA2P, AKAP17A, AKAP8L, AKT1, AKT2, ANAPC2, ANKRD52, AP1G2, AP3D1, APH1A, ARAP1, ARFGAP1, ARHGAP4, ARHGDIA, ARHGEF1, ARHGEF2, ASXL1, ATN1, ATP13A1, ATP2A3, ATXN2L, ATXN7L3,
AXIN1, BAZ2A, BRD2, BTBD2, CABIN1, CAD, CAPN15, CARMIL2, CCAR2, CCNL2, CDK5RAP3, CHD3, CHERP, CHTF18, CIC, CIZ1, CLASRP, CLCN7, CLUH, CNOT3, CPSF1, CPSF7, CRAMP1, CREBBP, CREBZF,
CRTC2, CSK, CSNK1D, CSNK1G2, CTDSP1, CUL9, DAZAP1, DCAF15, DDX11, DDX17, DDX39B, DDX42, DENND4B, DGKZ, DHX38, DIAPH1, DIDO1, DNM2, DOCK6, DOT1L, DUS1L, DVL3, E2F4, EDC4, EME2,
EML3, ENGASE, ERF, EVL, FAM193B, FANCA, FBRS, FBRSL1, FUS, GAK, GCN1, GGA3, GIGYF1, GLYR1, GOLGA8A, GRAMD1A, GRK2, GTPBP6, HCFC1, HDAC10, HDAC7, HDGF, HIRA, HNRNPL, HNRNPUL1,
HNRNPUL2, HUWE1, IDUA, ILF3, INO80E, INPPL1, INTS1, INTS11, IRF3, JADE2, KAT2A, KDM2A, KDM3B, KDM5C, KHDC4, KHNYN, KHSRP, KLHL17, KMT2D, LDB1, LENG8, LMF2, LRCH4, MAML1, MAN1B1,
MAN2A2, MAN2C1, MAP2K7, MAPK8IP3, MAPKAPK2, MARK2, MAU2, MAZ, MBD1, MBD6, MCM3AP, MDC1, MED12, MED15, MED25, MEN1, MICAL1, MINK1, MLLT6, MOGS, MROH6, MTA1, MYBBP1A, MYO9B, MZF1,
NBEAL2, NBPF6, NCOR2, NDOR1, NELFB, NEURL4, NOP53, NPIPA1, NPIPB3, NPIPB5, NSUN5P1, NUMA1, NUP210, OGFR, PABPC1L, PABPN1, PACS1, PBX2, PCED1A, PCNX3, PGGHG, PIEZO1, PILRB, PKD1P1, PLCG1,
PLXNA3, PNN, POLD1, POLE, POLG, POM121, POM121C, PPP1R12C, PPP1R9B, PPP6R1, PPP6R2, PRKCSH, PRPF19, PRPF8, PRR12, PRR14, PRR22, PRRC2A, PRRC2B, PTBP1, PTOV1, PTPN23, RABL6, RAPGEF1, RAVER1,
RCC2, RECQL4, REPIN1, REXO1, RGL2, RHOT2, RHPN1, RNF44, RPL28, RPSAP41, RUSF1, SART1, SBF1, SBNO2, SCAF1, SCRIB, SEC16A, SELENOO, SEPTIN9, SERBP1P3, SETD1A, SETD1B, SETD5, SF1, SF3A2,
SGSM2, SH2B1, SH3BP1, SH3GLB2, SIN3B, SMG5, SMPD4, SNAPC4, SNRNP200, SNRNP70, SPINDOC, SRCAP, SRF, SRRM2, SRRT, STAT6, STK11, STRN4, SUGP2, SUPT5H, SUPT6H, SYMPK, SYVN1, TAF15, TAF1C,
TAOK2, TAP2, TBC1D9B, TBX19, TCF3, TELO2, TEPSIN, TMC6, TMEM259, TMEM94, TONSL, TP53INP1, TPCN1, TRABD, TRAF7, TRAPPC10, TRAPPC14, TRIM28, TRRAP, TSC2, TUBGCP6, TYK2, U2AF2, UBALD1, UBP1,
UBTF, ULK1, UPF1, USF2, USP19, USP20, USP36, WASH2P, WASH5P, WASH6P, XAB2, XPO6P1, ZBTB7B, ZDHHC8, ZFTRAF1, ZMIZ2, ZNF276, ZNF316, ZNF335, ZNF512B, ZNF598, ZNF646, ZNF865, ZSWIM8
